Organism: Homo sapiens
Source: Rat Genome Database disease ontology annotations
Evidence codes: IAGP association of genotype and phenotype

Genes annotated directly (1):
- SCN8A (sodium voltage-gated channel alpha subunit 8): IAGP from ClinVar; IAGP from OMIM; IAGP from ClinVar PMID:24888894; 1 more

Disease: Familial Myoclonus 2
Identifier: DOID:9003930
Synonyms: MYOCL2
Parent terms: is a Familial Myoclonus
